microRNA set: TBC1D16
Species: Homo sapiens
Database: miEAA, NPInter mature

microRNAs (12):
- hsa-miR-127-3p
- hsa-miR-3119
- hsa-miR-3147
- hsa-miR-3183
- hsa-miR-3191-3p
- hsa-miR-34a-3p
- hsa-miR-449a
- hsa-miR-449b-3p
- hsa-miR-491-3p
- hsa-miR-532-3p
- hsa-miR-718
- hsa-miR-92a-1-5p
